Gene set: Congenital factor XI deficiency ORPHA:329
Species: Homo sapiens
Database: Enrichr library Orphanet Augmented 2021
Set type: genes associated with a disease
Resource: http://www.orphadata.org/

Genes (101):
A1CF ABCG5 ABCG8 ACOT12 ADH1A ADH6 AFM AGXT2 AHSG AKR1C4 ALB ALDOB AMBP APCS APOA1 APOA2 APOA4 APOA5 APOB APOC3 APOH BHMT C3P1 C6 C8A
C8B CCND2P1 CFHR2 CFHR5 CPB2 CPN1 CREB3L3 CRP CYP3A4 CYP3A7 DAO DPYS ENPP7 F11 F13B F2 F7 F9 FABP1 FETUB FGA FGB FGG FGL1 G6PC1
GC HABP2 HAO1 HAO2 HPR ITIH1 ITIH2 ITIH3 KLKB1 KNG1 MAT1A MBL2 MTND4P20 MTTP NAT8 NR0B2 NR1H4 OIT3 OTC PAH PLA2G12B PON1 PRODH2 RBP4 SAA4
SERPINA11 SERPINA4 SERPINA6 SERPINA7 SERPINC1 SLC17A1 SLC17A2 SLC17A4 SLC22A10 SLC22A7 SLC25A47 SLC28A1 SLC2A2 SLC39A5 SMLR1 TM4SF4 TM4SF5 TMEM82 TTR UGT1A9 UGT2A3 UGT2B10 UGT2B27P UGT2B4 UGT2B7
UROC1
